Gene set: PC(14:0/15:0)
Species: Homo sapiens
Database: Harmonizome dataset HMDB Metabolites of Enzymes
Link: http://www.hmdb.ca/metabolites/HMDB07868
Set type: metabolite
Association: protein-metabolite associations by manual literature curation
Measurement: association by literature curation

Genes (77):
ABCB4, APOA5, ARFGAP1, ATP10A, ATP10B, ATP10D, ATP11A, ATP11B, ATP11C, ATP8A1, ATP8A2, ATP8B1, ATP8B2, ATP8B3, ATP8B4, ATP9A, BDH1, CEPT1, CHKA, CHPT1, CLC, LCAT, LPCAT1, LPCAT2, LPCAT3,
LRAT, LYPLA1, LYPLA2, MOGAT2, PCTP, PCYT1A, PCYT1B, PEBP1, PEBP4, PEMT, PITPNA, PITPNB, PITPNM1, PITPNM2, PITPNM3, PLA2G10, PLA2G12A, PLA2G12B, PLA2G15, PLA2G1B, PLA2G2A, PLA2G2C, PLA2G2D, PLA2G2E, PLA2G2F,
PLA2G3, PLA2G4A, PLA2G4B, PLA2G4C, PLA2G4D, PLA2G4E, PLA2G4F, PLA2G5, PLA2G6, PLB1, PLCD3, PLD1, PLD2, PLD3, PLD4, PLD6, PLSCR1, PLSCR2, PLSCR3, PLSCR4, PLSCR5, PLTP, PNPLA6, PTDSS1, SCGB1A1,
SGMS1, SGMS2
